PMC9892899-Table 4.docx-3-AKT2 AKT2
Homo sapiens, Enrichr library Rummagene kinases

Study: PMC9892899
Set type: gene sets mined from supplementary tables of open-access papers
Resource: https://rummagene.com/

Genes (16):
- CCND3 (cyclin D3)
- JAK1 (Janus kinase 1)
- CHEK1 (checkpoint kinase 1)
- MRE11 (MRE11 double strand break repair nuclease)
- NF1 (neurofibromin 1)
- MAP2K2 (mitogen-activated protein kinase kinase 2)
- PPARG (peroxisome proliferator activated receptor gamma)
- SRC (SRC proto-oncogene, non-receptor tyrosine kinase)
- GNAQ (G protein subunit alpha q)
- RAD51C (RAD51 paralog C)
- XPO1 (exportin 1)
- ROS1 (ROS proto-oncogene 1, receptor tyrosine kinase)
- FGF19 (fibroblast growth factor 19)
- ERBB4 (erb-b2 receptor tyrosine kinase 4)
- AXL (AXL receptor tyrosine kinase)
- NTRK3 (neurotrophic receptor tyrosine kinase 3)
